Gene list: Lumbar Disc Disease
Species: Homo sapiens
Database: Harmonizome dataset DisGeNET Gene-Disease Associations
Description: disease cluster belonging to disease group aging (Genetic Association Database)
Link: https://www.disgenet.org/browser/0/1/0/C0221775
Set type: disease
Association: gene-disease associations curated from genetic association studies
Measurement: genetic association by data aggregation from genome-wide association and other genetic association studies

Genes (44):
MMP13, MMP2, PRKN, TNF, ESR1, PPM1D, IL18RAP, CILP, ADAMTS3, FGFR3, MMP9, ASPN, IL6, FASLG, CHST3, SMAD4, TRPC3, THBS2, COL9A2, TNFRSF10A, CASP9, ADAMTS4, GDF5, VDR, COL11A1,
IL10, FGFR1, FAS, DCT, TIMP1, MMP3, MMP1, IL4, RANBP2, COL1A1, MT-CO2, PTEN, TSLP, HIF1A, TNFSF10, COL9A3, ADAMTS5, IL1A, ACAN
